Organism: Homo sapiens
Source: Enrichr library huMAP
Set type: proteins that physically interact with the named protein or belong to its complex
Resource: http://proteincomplexes.org/

Genes (10):
CENPK, CENPM, CENPN, ITGB3BP, CENPT, CENPH, CENPO, CENPQ, CENPP, CENPU

Gene list: CENPI
